Organism: Homo sapiens
Source: DGIdb

Targets (4):
- PTGER2 (prostaglandin E receptor 2): inhibitor; GuideToPharmacology
- PTGDR (prostaglandin D2 receptor): inhibitor; GuideToPharmacology
- PTGER4 (prostaglandin E receptor 4): inhibitor; GuideToPharmacology
- PTGIR (prostaglandin I2 receptor): inhibitor; GuideToPharmacology

Compound: TG6-129
